Set: Von Willebrand Disease
Species: Homo sapiens
Database: Harmonizome dataset DisGeNET Gene-Disease Associations
Link: https://www.disgenet.org/browser/0/1/0/C0042974
Set type: disease
Association: gene-disease associations curated from genetic association studies
Measurement: genetic association by data aggregation from genome-wide association and other genetic association studies

Genes (100):
- SERPINE1 (serpin family E member 1)
- MRGPRX1 (MAS related GPR family member X1)
- GP1BA (glycoprotein Ib platelet subunit alpha)
- P2RY12 (purinergic receptor P2Y12)
- MRGPRX3 (MAS related GPR family member X3)
- GPR151 (G protein-coupled receptor 151)
- PDLIM5 (PDZ and LIM domain 5)
- SACM1L (SAC1 like phosphatidylinositide phosphatase)
- PFDN5 (prefoldin subunit 5)
- SET (SET nuclear proto-oncogene)
- MPL (MPL proto-oncogene, thrombopoietin receptor)
- OXER1 (oxoeicosanoid receptor 1)
- FZD4 (frizzled class receptor 4)
- TERF2IP (TERF2 interacting protein)
- COCH (cochlin)
- VWF (von Willebrand factor)
- OTOA (otoancorin)
- ITIH1 (inter-alpha-trypsin inhibitor heavy chain 1)
- SSTR4 (somatostatin receptor 4)
- CANX (calnexin)
- CHRD (chordin)
- COX8A (cytochrome c oxidase subunit 8A)
- SPRR2A (small proline rich protein 2A)
- SMPX (small muscle protein X-linked)
- MUC5B (mucin 5B, oligomeric mucus/gel-forming)
- STX2 (syntaxin 2)
- ABO (ABO, alpha 1-3-N-acetylgalactosaminyltransferase and alpha 1-3-galactosyltransferase)
- AK3 (adenylate kinase 3)
- BMPER (BMP binding endothelial regulator)
- LRPAP1 (LDL receptor related protein associated protein 1)
- RABGEF1 (RAB guanine nucleotide exchange factor 1)
- IL11 (interleukin 11)
- BAAT (bile acid-CoA:amino acid N-acyltransferase)
- CCN3 (cellular communication network factor 3)
- VWA8 (von Willebrand factor A domain containing 8)
- GPR42 (G protein-coupled receptor 42)
- TBX1 (T-box transcription factor 1)
- ACKR3 (atypical chemokine receptor 3)
- TLR5 (toll like receptor 5)
- LGR6 (leucine rich repeat containing G protein-coupled receptor 6)
- PLG (plasminogen)
- BRS3 (bombesin receptor subtype 3)
- ITGA2B (integrin subunit alpha 2b)
- F3 (coagulation factor III, tissue factor)
- GPRC6A (G protein-coupled receptor class C group 6 member A)
- SCO2 (synthesis of cytochrome C oxidase 2)
- F9 (coagulation factor IX)
- VEGFA (vascular endothelial growth factor A)
- HADHA (hydroxyacyl-CoA dehydrogenase trifunctional multienzyme complex subunit alpha)
- STXBP5 (syntaxin binding protein 5)
- THPO (thrombopoietin)
- IFNA2 (interferon alpha 2)
- PDIA3 (protein disulfide isomerase family A member 3)
- RAP1A (RAP1A, member of RAS oncogene family)
- QRSL1 (glutaminyl-tRNA amidotransferase subunit QRSL1)
- CD40 (CD40 molecule)
- HPSE (heparanase)
- MRGPRX4 (MAS related GPR family member X4)
- ATP7B (ATPase copper transporting beta)
- CLEC4M (C-type lectin domain family 4 member M)
- STAB2 (stabilin 2)
- EPHA3 (EPH receptor A3)
- AVP (arginine vasopressin)
- ALKBH1 (alkB homolog 1, histone H2A dioxygenase)
- TGM5 (transglutaminase 5)
- CSHL1 (chorionic somatomammotropin hormone like 1)
- EDNRA (endothelin receptor type A)
- FAM20C (FAM20C golgi associated secretory pathway kinase)
- ITIH5 (inter-alpha-trypsin inhibitor heavy chain 5)
- CXCR6 (C-X-C motif chemokine receptor 6)
- ADRA1A (adrenoceptor alpha 1A)
- ACTB (actin beta)
- NHS (NHS actin remodeling regulator)
- ITGA2 (integrin subunit alpha 2)
- RBPJ (recombination signal binding protein for immunoglobulin kappa J region)
- LPAR2 (lysophosphatidic acid receptor 2)
- GP6 (glycoprotein VI platelet)
- ATP6V0A2 (ATPase H+ transporting V0 subunit a2)
- F11 (coagulation factor XI)
- ANO2 (anoctamin 2)
- POU2F3 (POU class 2 homeobox 3)
- SELP (selectin P)
- ADRA2B (adrenoceptor alpha 2B)
- THBS1 (thrombospondin 1)
- PTGIR (prostaglandin I2 receptor)
- MTHFR (methylenetetrahydrofolate reductase)
- ACADVL (acyl-CoA dehydrogenase very long chain)
- CFH (complement factor H)
- F8 (coagulation factor VIII)
- CRISPLD2 (cysteine rich secretory protein LCCL domain containing 2)
- F2 (coagulation factor II, thrombin)
- ADAMTS13 (ADAM metallopeptidase with thrombospondin type 1 motif 13)
- ANTXR1 (ANTXR cell adhesion molecule 1)
- SERPINA1 (serpin family A member 1)
- AGT (angiotensinogen)
- ANGPT2 (angiopoietin 2)
- PRB2 (proline rich protein BstNI subfamily 2)
- POMC (proopiomelanocortin)
- CLCA1 (chloride channel accessory 1)
- LPAR3 (lysophosphatidic acid receptor 3)
